Auditory perceptual disorder
Homo sapiens, Enrichr library Rare Diseases AutoRIF Gene Lists

Set type: genes associated with a disease
Resource: https://amp.pharm.mssm.edu/geneshot/

Genes (173):
ABR, ACP4, ACR, ADA, ADM, AFF2, ALB, ALK, AMFR, ANG, APOE, APP, ARC, ASL, ATP13A4, BABAM2, BAD, BDNF, BOK, BOLL, C3, C5, CA1, CA2, CA3,
CACNA2D3, CAPS, CARS1, CBLIF, CBS, CCK, CCNY, CCS, CFI, CHRNA7, CIT, CNTNAP1, CNTNAP2, COIL, COL4A1, COMT, DCD, DCDC2, DCN, DDT, DENND2B, DLD, DMD, DNAAF4, DPT,
DRD4, ECD, EDA, ERF, ESD, EVC, F2, F3, FAN1, FBRS, FH, FOS, FOXP1, FOXP2, FRY, FXN, GAA, GABRA1, GAL, GAN, GARS1, GJB2, GJB3, GJB6, GLA,
GNE, GRIA2, GRN, GSR, HP, HPD, HTT, IDE, IDS, IGHD, IL10, IL17A, IL17C, IL18, INA, ITGA2, ITGA2B, ITPA, KIAA0319, KIT, KL, KLF13, KLHL27, KY, LGI1,
LPA, LUM, MAG, MAL, MARCO, MCC, MOS, MPG, MPI, MSC, MSN, MYO10, NACA, NAPA, NBN, NEB, NES, NF1, NMU, NODAL, NPAS3, NPL, NPS, NUCLEOLIN, OTUD7A,
PALM, PGD, PIP, PNN, POLE, POMC, POR, POU3F4, PRKN, PSD, RAN, REN, RGS21, RHD, RHO, RLF, ROBO3, SAG, SCAP, SCT, SELL, SETX, SHD, SLA, SLC12A2,
SLC26A4, SLC4A7, SLC6A3, SLC9A6, SLIT2, SRC, SRI, SRM, STAR, STS, TDH, TES, TG, TNF, TRIO, TRO, TRPM1, TSHR, TTL, UBC, UST, VIP, VSX1
